Ssh1 translocon complex
Candida albicans SC5314, Gene Ontology annotations

A translocon complex that contains a core heterotrimer of alpha, beta and gamma subunits, and may contain additional proteins (translocon-associated proteins or TRAPs); in budding yeast the core proteins are Ssh1p, Sbh2p, and Sss1p. The Ssh1 translocon complex is involved in the cotranslational pathway of protein transport across the ER membrane, and recognizes proteins bearing strongly hydrophobic signal sequences.

Identifier: GO:0071261
Parent terms: is a translocon complex
Aspect: cellular component
Evidence codes: IBA biological aspect of ancestor

Genes annotated directly (1):
- CAALFM_C306750WA (translocon subunit): part of, IBA
